# folate:monoatomic anion antiporter activity

Organism: Mus musculus
Source: Gene Ontology annotations
Aspect: molecular function
Evidence codes: IEA electronic annotation; ISO sequence orthology; ISS sequence or structural similarity

Enables the transfer of a solute or solutes from one side of a membrane to the other according to the reaction: Folate derivative (out) + anion (in) = folate derivative (in) + anion (out). The Reduced Folate Carrier (RCF(SLC19A1) acts by an antiport mechanism. RCF carries several folate derivatives: MTX, PMX, ratitrexed, pralatrexate, 5-methyl THF, and 5-formyl THF.

Genes annotated directly (1):
- Slc19a1 (solute carrier family 19 (folate transporter), member 1): enables, IEA; ISS; ISO

Identifier: GO:0008518
Parent terms: is a monoatomic anion transmembrane transporter activity; is a folic acid transmembrane transporter activity; is a antiporter activity
